Organism: Homo sapiens
Source: singleCellBase
Tissue: Embryonic stem cells

Markers, PMID 30639214 (1):
TBR1

Cell type: Deep-layer neuron, Embryonic stem cells
Papers: Structurally Conserved Primate LncRNAs Are Transiently Expressed during Human Cortical Differentiation and Influence Cell-Type-Specific Genes
